# Notch signaling involved in heart development (GO:0061314)

Organism: Homo sapiens
Source: miEAA, GO Annotations indirect mature

microRNAs (307):
hsa-miR-218-5p, hsa-miR-4722-5p, hsa-miR-6809-5p, hsa-miR-129-5p, hsa-miR-922, hsa-miR-548ah-3p, hsa-miR-4752, hsa-miR-5003-3p, hsa-miR-7-5p, hsa-miR-6868-3p, hsa-miR-30a-5p, hsa-miR-3613-3p, hsa-miR-490-3p, hsa-miR-548z, hsa-miR-3622a-3p, hsa-miR-320d, hsa-miR-4753-3p, hsa-miR-1225-3p, hsa-miR-4693-5p, hsa-miR-4635, hsa-miR-6808-5p, hsa-miR-497-3p, hsa-miR-5196-3p, hsa-miR-6499-3p, hsa-let-7b-5p,
hsa-miR-4699-3p, hsa-miR-4436b-5p, hsa-miR-130b-5p, hsa-miR-4279, hsa-miR-642a-5p, hsa-miR-101-3p, hsa-miR-143-3p, hsa-miR-5699-5p, hsa-miR-183-5p, hsa-miR-4318, hsa-miR-375-3p, hsa-let-7c-5p, hsa-miR-30c-5p, hsa-miR-5685, hsa-miR-8056, hsa-miR-107, hsa-miR-6165, hsa-miR-497-5p, hsa-miR-668-5p, hsa-miR-5088-3p, hsa-miR-506-3p, hsa-miR-6892-3p, hsa-miR-27b-3p, hsa-miR-2276-5p, hsa-miR-5092,
hsa-miR-548j-3p, hsa-miR-1305, hsa-miR-619-3p, hsa-miR-545-3p, hsa-miR-363-3p, hsa-miR-3064-3p, hsa-miR-6077, hsa-miR-9-5p, hsa-miR-3622b-3p, hsa-miR-339-3p, hsa-miR-4274, hsa-miR-4284, hsa-miR-489-3p, hsa-miR-2467-3p, hsa-miR-5582-3p, hsa-miR-4695-3p, hsa-miR-6511b-5p, hsa-miR-8063, hsa-miR-210-5p, hsa-miR-181a-5p, hsa-miR-195-5p, hsa-miR-486-5p, hsa-miR-5585-3p, hsa-miR-6081, hsa-miR-3133,
hsa-miR-6833-5p, hsa-miR-515-5p, hsa-miR-4691-5p, hsa-miR-8061, hsa-miR-935, hsa-miR-892c-3p, hsa-miR-6764-5p, hsa-miR-4474-3p, hsa-miR-32-3p, hsa-miR-5006-3p, hsa-miR-22-3p, hsa-miR-143-5p, hsa-miR-5695, hsa-miR-4649-3p, hsa-miR-548c-3p, hsa-miR-124-3p, hsa-miR-3655, hsa-miR-139-5p, hsa-miR-1304-3p, hsa-miR-450b-5p, hsa-miR-485-5p, hsa-miR-367-3p, hsa-miR-3652, hsa-miR-135a-5p, hsa-miR-6884-5p,
hsa-miR-548ae-3p, hsa-miR-186-5p, hsa-miR-3929, hsa-miR-630, hsa-miR-1915-3p, hsa-miR-15a-5p, hsa-miR-548aj-3p, hsa-miR-4755-5p, hsa-miR-135b-5p, hsa-miR-6787-3p, hsa-miR-211-5p, hsa-miR-130a-3p, hsa-miR-543, hsa-miR-17-5p, hsa-miR-504-3p, hsa-miR-1-3p, hsa-miR-26b-5p, hsa-miR-2681-5p, hsa-miR-548x-3p, hsa-miR-1307-3p, hsa-miR-6815-3p, hsa-miR-193b-5p, hsa-miR-137-3p, hsa-miR-376b-5p, hsa-miR-761,
hsa-miR-665, hsa-miR-6880-3p, hsa-miR-21-5p, hsa-miR-519e-5p, hsa-miR-548h-3p, hsa-miR-30c-2-3p, hsa-miR-153-5p, hsa-miR-4726-3p, hsa-miR-670-3p, hsa-miR-6792-3p, hsa-miR-326, hsa-miR-15b-5p, hsa-miR-6512-5p, hsa-miR-30a-3p, hsa-miR-4430, hsa-miR-34a-5p, hsa-miR-3124-3p, hsa-miR-199b-5p, hsa-miR-6756-3p, hsa-miR-4793-5p, hsa-miR-4698, hsa-miR-3619-5p, hsa-miR-6125, hsa-miR-1909-3p, hsa-miR-4772-3p,
hsa-miR-4533, hsa-miR-6794-3p, hsa-miR-1238-3p, hsa-miR-192-3p, hsa-miR-16-5p, hsa-miR-519d-5p, hsa-miR-205-5p, hsa-miR-6838-5p, hsa-miR-6749-3p, hsa-miR-203a-3p, hsa-miR-23b-3p, hsa-miR-452-5p, hsa-miR-25-3p, hsa-miR-3140-3p, hsa-miR-92b-3p, hsa-miR-92a-3p, hsa-miR-4749-3p, hsa-miR-6511a-5p, hsa-miR-532-5p, hsa-miR-320c, hsa-miR-10b-3p, hsa-miR-199a-5p, hsa-miR-744-5p, hsa-miR-9-3p, hsa-miR-1827,
hsa-miR-125a-5p, hsa-miR-1277-3p, hsa-miR-3127-3p, hsa-miR-524-5p, hsa-miR-345-3p, hsa-miR-548ac, hsa-miR-208a-5p, hsa-miR-6818-3p, hsa-miR-335-3p, hsa-miR-6761-3p, hsa-miR-30b-5p, hsa-miR-133a-3p, hsa-miR-4690-3p, hsa-miR-4313, hsa-miR-548bb-3p, hsa-miR-449a, hsa-miR-153-3p, hsa-miR-4282, hsa-miR-3121-5p, hsa-miR-607, hsa-miR-548am-3p, hsa-miR-548aq-3p, hsa-miR-3691-5p, hsa-miR-320a-3p, hsa-miR-4742-5p,
hsa-miR-1248, hsa-miR-548d-3p, hsa-miR-4743-5p, hsa-miR-26a-5p, hsa-miR-29b-1-5p, hsa-miR-4323, hsa-miR-5100, hsa-miR-3942-3p, hsa-miR-4480, hsa-miR-623, hsa-miR-4708-3p, hsa-miR-650, hsa-miR-1910-3p, hsa-miR-148b-3p, hsa-miR-98-5p, hsa-miR-6840-3p, hsa-miR-561-3p, hsa-miR-4715-3p, hsa-miR-4478, hsa-miR-335-5p, hsa-miR-1237-3p, hsa-miR-6716-5p, hsa-miR-4638-5p, hsa-miR-4469, hsa-miR-183-3p,
hsa-miR-196a-5p, hsa-miR-3135b, hsa-miR-128-1-5p, hsa-miR-2276-3p, hsa-miR-182-5p, hsa-miR-145-5p, hsa-miR-6832-3p, hsa-miR-32-5p, hsa-miR-4287, hsa-miR-3612, hsa-miR-24-3p, hsa-miR-1203, hsa-miR-181c-5p, hsa-miR-6783-5p, hsa-miR-4733-5p, hsa-miR-3680-3p, hsa-miR-4685-3p, hsa-miR-1207-5p, hsa-miR-144-3p, hsa-miR-200b-3p, hsa-miR-6079, hsa-miR-7160-5p, hsa-miR-4446-5p, hsa-miR-4326, hsa-miR-200c-3p,
hsa-miR-4291, hsa-miR-138-5p, hsa-miR-4768-3p, hsa-miR-128-3p, hsa-miR-155-5p, hsa-miR-548ah-5p, hsa-miR-6811-5p, hsa-miR-1271-5p, hsa-miR-302f, hsa-miR-4774-5p, hsa-miR-940, hsa-miR-4485-5p, hsa-miR-6814-5p, hsa-miR-5698, hsa-miR-892a, hsa-miR-4452, hsa-miR-507, hsa-miR-30d-5p, hsa-miR-18a-5p, hsa-miR-410-3p, hsa-miR-96-5p, hsa-miR-30e-5p, hsa-miR-5009-3p, hsa-miR-5701, hsa-miR-4763-3p,
hsa-miR-34c-5p, hsa-miR-93-3p, hsa-miR-6722-3p, hsa-miR-557, hsa-miR-10b-5p, hsa-miR-204-5p, hsa-miR-3714, hsa-miR-146a-5p, hsa-miR-106a-5p, hsa-miR-34b-3p, hsa-miR-29b-3p, hsa-miR-765, hsa-miR-296-5p, hsa-miR-424-5p, hsa-miR-3943, hsa-miR-1264, hsa-miR-4429, hsa-miR-3923, hsa-miR-208b-5p, hsa-miR-376c-5p, hsa-miR-320b, hsa-miR-214-3p, hsa-miR-6893-5p, hsa-miR-4676-3p, hsa-miR-627-3p,
hsa-miR-4468, hsa-miR-6765-3p, hsa-miR-6741-3p, hsa-miR-3609, hsa-miR-4639-3p, hsa-miR-191-5p, hsa-miR-4760-5p
